# Horsepox virus HSPV161 (semaphorin-like protein; Provisional)

Organism: Homo sapiens
Source: Enrichr library Virus-Host PPI P-HIPSTer 2020
Set type: human proteins that interact, or are predicted to interact, with a virus or viral protein
Resource: http://phipster.org/

Genes (42):
BRCA1, CD8A, CDK2, CSNK2A1, CTNNB1, EP300, EZR, FN1, GRB2, NOTCH1, PLXNA1, PLXNA2, PLXNA4, PLXNB1, PLXNB2, PLXNB3, PLXNC1, SEMA3A, SEMA3B, SEMA3C, SEMA3F, SEMA3G, SEMA4C, SEMA4F, SEMA4G,
SEMA5A, SEMA5B, SEMA6A, SEMA6C, SFN, SRC, SRPK2, STAT1, STAT3, VARS1, VCAM1, YWHAB, YWHAE, YWHAG, YWHAH, YWHAQ, YWHAZ
